microRNA set: rno05012 Parkinsons disease
Species: Rattus norvegicus
Database: miEAA, miRWalk Pathways mature

microRNAs (4):
rno-let-7d-5p rno-miR-199a-5p rno-miR-338-3p rno-miR-133a-3p
